Organism: Xenopus laevis
Source: Alliance of Genome Resources disease annotations
Evidence codes: IEA electronic annotation

Associated genes (1):
- slc52a1.L: implicated via orthology, IEA based on SLC52A1 (Hsa)

Disease: riboflavin deficiency
A nutritional deficiency disease that is characterized by stomatitis, cheilosis, glossitis, conjunctivitis, and anemia, develops_from vitamin B2 (riboflavin) deficiency, has symptom red chapped lips, painful swollen tongue, sore throat, blurred vision, and fatigue, and has material basis in inadequate intake, endocrine disorder, liver disorder, alcoholism, and dialysis.
Identifier: DOID:8454
Synonyms: ariboflavinosis; RBFVD; riboflavin deficiencies; riboflavin transporter deficiency type 1; RTD1; SLC52A1-RELATED CONDITION
Parent terms: is a nutritional deficiency disease; is a Vitamin B Deficiency
